# immunodeficiency 22

Organism: Mus musculus
Source: Alliance of Genome Resources disease annotations
Evidence codes: IEA electronic annotation

A severe combined immunodeficiency characterized by severe combined immunodeficiency, selective CD4 lymphopenia, and lack of CD28 expression on CD8+ T cells that has material basis in homozygous or compound heterozygous mutation in the LCK gene on chromosome 1p35.2.

Associated genes (1):
- Lck (lck proto-oncogene, Src family tyrosine kinase): implicated via orthology, IEA based on LCK (Hsa)

Identifier: DOID:0111937
Synonyms: IMD22; SCID due to LCK deficiency; SCID due to lymphocyte-specific protein tyrosine kinase deficiency; severe combined immunodeficiency due to LCK deficiency; severe combined immunodeficiency due to lymphocyte-specific protein tyrosine kinase deficiency
Parent terms: is a autosomal recessive disease; is a severe combined immunodeficiency
